Organism: Homo sapiens
Source: miEAA, GO Annotations indirect mature

microRNAs (153):
hsa-miR-6783-5p, hsa-miR-301a-3p, hsa-miR-320a-3p, hsa-miR-181c-5p, hsa-miR-142-5p, hsa-miR-1245b-3p, hsa-miR-491-5p, hsa-miR-3679-3p, hsa-miR-2113, hsa-miR-4646-3p, hsa-miR-101-3p, hsa-miR-8081, hsa-miR-4740-5p, hsa-miR-335-3p, hsa-miR-136-5p, hsa-miR-205-5p, hsa-miR-199b-5p, hsa-miR-1288-3p, hsa-miR-152-3p, hsa-miR-329-5p, hsa-miR-4515, hsa-miR-148a-3p, hsa-miR-9-3p, hsa-miR-212-3p, hsa-miR-454-3p,
hsa-miR-6857-3p, hsa-miR-4711-5p, hsa-miR-148b-3p, hsa-miR-374a-5p, hsa-miR-1207-5p, hsa-miR-4644, hsa-miR-6868-3p, hsa-miR-4726-3p, hsa-miR-3666, hsa-miR-181d-5p, hsa-miR-4642, hsa-miR-6745, hsa-miR-16-5p, hsa-miR-877-3p, hsa-miR-4789-5p, hsa-miR-124-3p, hsa-miR-8076, hsa-miR-181b-5p, hsa-miR-6773-3p, hsa-miR-6744-3p, hsa-miR-548ba, hsa-miR-455-3p, hsa-miR-4295, hsa-miR-1909-3p, hsa-miR-6858-5p,
hsa-miR-570-5p, hsa-miR-5590-3p, hsa-miR-4743-3p, hsa-miR-4317, hsa-miR-6739-5p, hsa-miR-4763-3p, hsa-miR-4784, hsa-miR-548at-5p, hsa-miR-6766-5p, hsa-let-7b-5p, hsa-miR-194-3p, hsa-miR-484, hsa-miR-1277-5p, hsa-miR-4446-5p, hsa-miR-5192, hsa-miR-6124, hsa-miR-4652-3p, hsa-miR-369-3p, hsa-miR-4474-3p, hsa-miR-4699-3p, hsa-miR-4429, hsa-miR-3150b-3p, hsa-miR-193b-3p, hsa-miR-185-5p, hsa-miR-3161,
hsa-miR-30a-5p, hsa-miR-6878-3p, hsa-miR-6832-3p, hsa-miR-6888-3p, hsa-miR-6756-5p, hsa-miR-1255b-5p, hsa-miR-6748-5p, hsa-miR-513b-5p, hsa-miR-374b-5p, hsa-miR-218-5p, hsa-miR-570-3p, hsa-miR-4483, hsa-miR-215-3p, hsa-miR-19a-3p, hsa-miR-181a-5p, hsa-miR-199a-5p, hsa-miR-6847-3p, hsa-miR-31-3p, hsa-miR-139-3p, hsa-miR-335-5p, hsa-miR-4689, hsa-miR-6733-5p, hsa-miR-132-3p, hsa-miR-5583-3p, hsa-miR-5692b,
hsa-miR-3145-3p, hsa-miR-6722-3p, hsa-miR-320d, hsa-miR-889-3p, hsa-miR-1825, hsa-miR-607, hsa-miR-578, hsa-miR-363-5p, hsa-miR-4457, hsa-miR-130a-3p, hsa-miR-1269a, hsa-miR-1296-3p, hsa-miR-6880-5p, hsa-miR-125b-2-3p, hsa-miR-6804-5p, hsa-miR-18a-3p, hsa-miR-4716-5p, hsa-miR-4639-5p, hsa-miR-4517, hsa-miR-6857-5p, hsa-miR-4306, hsa-miR-4682, hsa-miR-3912-5p, hsa-miR-26a-5p, hsa-miR-1255a,
hsa-miR-3671, hsa-miR-4757-5p, hsa-miR-2355-3p, hsa-miR-19b-3p, hsa-miR-3148, hsa-miR-892c-5p, hsa-miR-5692c, hsa-miR-130b-3p, hsa-miR-320c, hsa-miR-1269b, hsa-miR-6074, hsa-miR-3153, hsa-miR-548ag, hsa-miR-4731-3p, hsa-let-7e-5p, hsa-miR-1293, hsa-miR-4704-5p, hsa-miR-340-5p, hsa-miR-4801, hsa-miR-548ai, hsa-miR-320b, hsa-miR-301b-3p, hsa-miR-26b-5p, hsa-miR-4450, hsa-miR-548m,
hsa-miR-506-5p, hsa-miR-3688-3p, hsa-miR-599

microRNA set: alanine:sodium symporter activity (GO:0015655)
